# aminoacyl-tRNA metabolism involved in translational fidelity

Organism: Mus musculus
Source: Gene Ontology annotations
Aspect: biological process
Evidence codes: IDA direct assay; IEA electronic annotation; ISO sequence orthology

Any process which detects an amino-acid acetylated tRNA is charged with the correct amino acid, or removes incorrect amino acids from a charged tRNA. This process can be performed by tRNA synthases, or by subsequent reactions after tRNA aminoacylation.

Genes annotated directly (1):
- Dtd2 (D-tyrosyl-tRNA deacylase 2): involved in, IDA PMID:29410408; IEA; ISO

Genes annotated directly: involved in, IEA (12):
- Vars1 (valyl-tRNA synthetase 1)
- Iars1 (isoleucyl-tRNA synthetase 1)
- Aars2 (alanyl-tRNA synthetase 2, mitochondrial)
- Aarsd1 (alanyl-tRNA synthetase domain containing 1)
- Dtd1 (D-tyrosyl-tRNA deacylase 1)
- Lars2 (leucyl-tRNA synthetase, mitochondrial)
- Tars2 (threonyl-tRNA synthetase 2, mitochondrial (putative))
- Lars1 (leucyl-tRNA synthetase 1)
- Iars2 (isoleucine-tRNA synthetase 2, mitochondrial)
- Prorsd1 (prolyl-tRNA synthetase domain containing 1)
- Vars2 (valyl-tRNA synthetase 2, mitochondrial)
- Aars1 (alanyl-tRNA synthetase 1)

Identifier: GO:0106074
Parent terms: is a tRNA metabolic process; is a regulation of translational fidelity
